Cancer stem cell_Colon_Human
Homo sapiens, Harmonizome dataset CellMarker Gene-Cell Type Associations

Cancer stem cell cell from Colon tissue from Human (CellMarker)

Set type: cell type
Association: gene-cell type associations by data aggregation
Measurement: association by data aggregation

Genes (16):
ALCAM, ITGB1, ABCG2, FLOT2, CEACAM6, NANOG, BMI1, CD24, DCLK1, CD44, CD200, PROM1, LGR5, POU5F1, ALDH1A1, DPP4
